albuminuria
Mus musculus, Mouse Genome Informatics, Mammalian Phenotype annotations of single-gene genotypes

presence of excess albumin in the urine

Identifier: MP:0002871
Synonyms: increased albumin excretion; increased urine albumin level
Parent terms: is a increased urine protein level

Genes whose perturbation gives this phenotype (68):
- Ace (angiotensin I converting enzyme): Ace<tm3Unc>/Ace<+> PMID:11687636
- Actn4 (actinin alpha 4): Actn4<tm1Mrpk>/Actn4<tm1Mrpk> PMID:12782671
- Adipoq (adiponectin, C1Q and collagen domain containing): Adipoq<tm1Chan>/Adipoq<tm1Chan> PMID:18431508
- Alms1 (ALMS1, centrosome and basal body associated): Alms1<Gt(XH152)Byg>/Alms1<Gt(XH152)Byg> PMID:16000322
- Arfip2 (ARF interacting protein 2): Arfip2<tm1d(EUCOMM)Wtsi>/Arfip2<tm1d(EUCOMM)Wtsi> PMID:38247505
- Asb4 (ankyrin repeat and SOCS box-containing 4): Asb4<tm1.2Cpat>/Asb4<tm1.2Cpat> PMID:27821757
- B4galt1 (UDP-Gal:betaGlcNAc beta 1,4- galactosyltransferase, polypeptide 1): B4galt1<tm1Yiw>/B4galt1<tm1Yiw> PMID:17255313
- Bsg (basigin): Bsg<tm1Tmu>/Bsg<tm1Tmu> PMID:25891969
- C1galt1 (core 1 synthase, glycoprotein-N-acetylgalactosamine 3-beta-galactosyltransferase, 1): C1galt1<ptl1>/C1galt1<ptl1> PMID:17062753
- Ccdc198 (coiled-coil domain containing 198): Ccdc198<em1Iad>/Ccdc198<em1Iad> PMID:37248239
- Cd151 (CD151 antigen): Cd151<tm1Nki>/Cd151<tm1Nki> PMID:17015618
- Cd2ap (CD2-associated protein): Cd2ap<em1Irgu>/Cd2ap<em1Irgu> PMID:30612599
- Cd55 (CD55 molecule, decay accelerating factor for complement): Cd55<tm1Mme>/Cd55<tm1Mme> PMID:12003997
- Cfh (complement component factor h): Cfh<tm1Mbo>/Cfh<tm1Mbo> PMID:12091909
- chohr3: chohr3/chohr3 PMID:15342683
- Clic5 (chloride intracellular channel 5): Clic5<jbg>/Clic5<jbg> PMID:20335315
- Col4a1 (collagen, type IV, alpha 1): Col4a1<tm1.1Ics>/Col4a1<tm1.1Ics> PMID:26260163; Col4a1<tm1.1Ics>/Col4a1<+> PMID:26260163
- Col4a3 (collagen, type IV, alpha 3): Col4a3<tm1Jhm>/Col4a3<tm1Jhm> PMID:8947561; Col4a3<tm1Dec>/Col4a3<tm1Dec> PMID:8956999; Col4a3<tm1Dec>/Col4a3<tm1Dec> PMID:20197625
- Col4a4 (collagen, type IV, alpha 4): Col4a4<bwk>/Col4a4<bwk> PMID:24522496
- Col4a5 (collagen, type IV, alpha 5): Col4a5<em1Keha>/Y PMID:30582011
- Comt (catechol-O-methyltransferase): Comt<tm1Kara>/Comt<tm1Kara> PMID:18469803
- Crim1 (cysteine rich transmembrane BMP regulator 1): Crim1<Gt(KST264)Byg>/Crim1<Gt(KST264)Byg> PMID:17460146
- Cxcr3 (C-X-C motif chemokine receptor 3): Cxcr3<tm1Raks>/Cxcr3<tm1Raks> PMID:19734217
- Esr1 (estrogen receptor 1 (alpha)): Esr1<tm1Ksk>/Esr1<tm1Ksk> PMID:17495854
- Fas (Fas cell surface death receptor): Fas<lpr>/Fas<lpr> PMID:17073941
- Galnt11 (polypeptide N-acetylgalactosaminyltransferase 11): Galnt11<tm1Kgth>/Galnt11<tm1Kgth> PMID:31740596
- Gas6 (growth arrest specific 6): Gas6<tm1Hiar>/Gas6<tm1Hiar> PMID:12122116
- Glis2 (GLIS family zinc finger 2): Glis2<tm1Amj>/Glis2<tm1Amj> PMID:18227149
- Gne (glucosamine (UDP-N-acetyl)-2-epimerase/N-acetylmannosamine kinase): Gne<tm1.1Masn>/Gne<tm1.1Masn> PMID:22253810
- Gprc5a (G protein-coupled receptor, family C, group 5, member A): Gprc5a<em1Jaap>/Gprc5a<em1Jaap> PMID:29636387
- Grm1 (glutamate receptor, metabotropic 1): Grm1<crv4>/Grm1<crv4> PMID:21356376; Grm1<crv4>/Grm1<+> PMID:21356376
- Gt(ROSA)26Sor (gene trap ROSA 26, Philippe Soriano): Gt(ROSA)26Sor<tm3(tetO-Mir193)Arte>/Gt(ROSA)26Sor<+> PMID:23502960; Gt(ROSA)26Sor<tm3(tetO-Mir193)Arte>/Gt(ROSA)26Sor<tm3(tetO-Mir193)Arte> PMID:23502960
- Hprt1 (hypoxanthine phosphoribosyltransferase 1): Hprt1<tm1(Nphs1-CMIP)Dsah>/Hprt1<+> PMID:20484117
- Hpse2 (heparanase 2): Hpse2<Gt(OST411605)Lex>/Hpse2<Gt(OST411605)Lex> PMID:25510506
- Ifng (interferon gamma): Ifng<tm1Ts>/Ifng<tm1Ts> PMID:10438967
- Ins2 (insulin II): Ins2<Akita>/Ins2<Akita> PMID:22297672; Ins2<Akita>/Ins2<+> PMID:22297672
- Itsn2 (intersectin 2): Itsn2<tm1Kure>/Itsn2<tm1Kure> PMID:29773874
- Lamb2 (laminin, beta 2): Lamb2<tm1Jrs>/Lamb2<tm1Jrs> PMID:7670489
- Lat (linker for activation of T cells): Lat<tm1.1Mal>/Lat<tm1.1Mal> PMID:16887989
- Lep (leptin): Lep<ob>/Lep<ob> PMID:20634301
- Lepr (leptin receptor): Lepr<db>/Lepr<db> PMID:16971655
- Lgmn (legumain): Lgmn<tm1Cptr>/Lgmn<tm1Cptr> PMID:21292981
- Lyn (Lyn proto-oncogene, Src family tyrosine kinase): Lyn<tm1Ard>/Lyn<tm1Ard> PMID:20512127
- Magi2 (membrane associated guanylate kinase, WW and PDZ domain containing 2): Magi2<tm1Key>/Magi2<tm1Key> PMID:25271328
- Mas1 (MAS1 proto-oncogene, G protein-coupled receptor): Mas1<tm1Bdr>/Mas1<tm1Bdr> PMID:19262461
- Mir204 (microRNA 204): Mir204<tm1Liam>/Mir204<tm1Liam> PMID:32487559; Mir204<tm1Liam>/Mir204<+> PMID:32487559
- Mpv17 (MpV17 mitochondrial inner membrane protein): Mpv17/Mpv17 PMID:10233845
- Myh9 (myosin, heavy polypeptide 9, non-muscle): Myh9<tm1.1Mjk>/Myh9<+> PMID:21908426; Myh9<tm1.1Mjk>/Myh9<tm1.1Mjk> PMID:21908426; Myh9<tm7.1Rsad>/Myh9<+> PMID:21908426; 2 more
- Myo1e (myosin IE): Myo1e<tm1.1Flv>/Myo1e<tm1.1Flv> PMID:19005011; Myo1e<tm1.1Flv>/Myo1e<tm1.1Flv> PMID:22811491
- Myo9a (myosin IXa): Myo9a<em1Atuf>/Myo9a<em1Atuf> PMID:33412162; Myo9a<em1Atuf>/Myo9a<+> PMID:33412162
- Nos3 (nitric oxide synthase 3, endothelial cell): Nos3<tm1Unc>/Nos3<tm1Unc> PMID:19036847; Nos3<tm1Unc>/Nos3<tm1Unc> PMID:16971655
- Nphs1 (nephrosis 1, nephrin): Nphs1<tm1Ktry>/Nphs1<tm1Ktry> PMID:11136707
- Nphs2 (nephrosis 2, podocin): Nphs2<tm1Antc>/Nphs2<tm1Antc> PMID:14701729; Nphs2<tm2.1Antc>/Nphs2<tm2.1Antc> PMID:18288100
- Pdgfb (platelet derived growth factor subunit B): Pdgfb<tm3.1Cbet>/Pdgfb<tm3.1Cbet> PMID:12897053
- Pdss2 (prenyl (solanesyl) diphosphate synthase, subunit 2): Pdss2<kd>/Pdss2<kd> PMID:5098070
- Pedm32: Pedm32/Pedm32<+>
- pru1: pru1/pru1 PMID:12955145
- pru2: pru2/pru2 PMID:12955145
- Rhpn1 (rhophilin, Rho GTPase binding protein 1): Rhpn1<tm1Ktry>/Rhpn1<tm1Ktry> PMID:25071083
- Rnl11: Rnl11/?
- Rnl20: Rnl20/?
- Scarb2 (scavenger receptor class B, member 2): Scarb2<tm1Psa>/Scarb2<tm1Psa> PMID:12620969
- Smarcal1 (SNF2 related chromatin remodeling ATPase like 1): Smarcal1<tm1.1Cfbo>/Smarcal1<tm1.1Cfbo> PMID:22378147
- Stk39 (serine/threonine kinase 39): Stk39<Rnl5>/?
- Tnfaip2 (tumor necrosis factor, alpha-induced protein 2): Tnfaip2<tm1.1Ohno>/Tnfaip2<tm1.1Ohno> PMID:33722931
- Tns2 (tensin 2): Tns2<nph>/Tns2<nph> PMID:16688531
- urehr1: urehr1/urehr1 PMID:17264314
- Whamm (WAS protein homolog associated with actin, golgi membranes and microtubules): Whamm<tm1b(KOMP)Wtsi>/Whamm<tm1b(KOMP)Wtsi> PMID:38598293
